Disease: Arsenic Poisoning, Inorganic
Species: Homo sapiens
Database: DisGeNET, curated associations
UMLS: C0274861
Class: Injury or Poisoning

Associated genes (62):
- AQP9 (aquaporin 9): score 0.30; CTD; 1 papers
- CD44 (CD44 molecule (IN blood group)): score 0.30; CTD; 1 papers
- CRP (C-reactive protein): score 0.30; CTD; 1 papers
- ERCC1 (ERCC excision repair 1, endonuclease non-catalytic subunit): score 0.30; CTD; 1 papers
- ERCC3 (ERCC excision repair 3, TFIIH core complex helicase subunit): score 0.30; CTD; 1 papers
- ERCC4 (ERCC excision repair 4, endonuclease catalytic subunit): score 0.30; CTD; 1 papers
- GOLGA4 (golgin A4): score 0.30; CTD; 1 papers
- CXCL2 (C-X-C motif chemokine ligand 2): score 0.30; CTD; 1 papers
- CXCL3 (C-X-C motif chemokine ligand 3): score 0.30; CTD; 1 papers
- HSPA1B (heat shock protein family A (Hsp70) member 1B): score 0.30; CTD; 1 papers
- ID2 (inhibitor of DNA binding 2): score 0.30; CTD; 1 papers
- IL1A (interleukin 1 alpha): score 0.30; CTD; 1 papers
- IL1B (interleukin 1 beta): score 0.30; CTD; 1 papers
- IL1RN (interleukin 1 receptor antagonist): score 0.30; CTD; 1 papers
- INPP5A (inositol polyphosphate-5-phosphatase A): score 0.30; CTD; 1 papers
- KCNJ2 (potassium inwardly rectifying channel subfamily J member 2): score 0.30; CTD; 1 papers
- KRT10 (keratin 10): score 0.30; CTD; 1 papers
- MT1A (metallothionein 1A): score 0.30; CTD; 1 papers
- MTHFR (methylenetetrahydrofolate reductase): score 0.30; CTD; 1 papers
- GADD45B (growth arrest and DNA damage inducible beta): score 0.30; CTD; 1 papers
- NDUFB8 (NADH:ubiquinone oxidoreductase subunit B8): score 0.30; CTD; 1 papers
- PNP (purine nucleoside phosphorylase): score 0.30; CTD; 1 papers
- NR4A2 (nuclear receptor subfamily 4 group A member 2): score 0.30; CTD; 1 papers
- PDE4B (phosphodiesterase 4B): score 0.30; CTD; 1 papers
- PFKFB3 (6-phosphofructo-2-kinase/fructose-2,6-biphosphatase 3): score 0.30; CTD; 1 papers
- PTX3 (pentraxin 3): score 0.30; CTD; 1 papers
- RFX3 (regulatory factor X3): score 0.30; CTD; 1 papers
- RGS1 (regulator of G protein signaling 1): score 0.30; CTD; 1 papers
- ATXN7 (ataxin 7): score 0.30; CTD; 1 papers
- CCL4 (C-C motif chemokine ligand 4): score 0.30; CTD; 1 papers
- CCL20 (C-C motif chemokine ligand 20): score 0.30; CTD; 1 papers
- SFPQ (splicing factor proline and glutamine rich): score 0.30; CTD; 1 papers
- SKIL (SKI like proto-oncogene): score 0.30; CTD; 1 papers
- SOD2 (superoxide dismutase 2): score 0.30; CTD; 1 papers
- SRP68 (signal recognition particle 68): score 0.30; CTD; 1 papers
- SSBP1 (single stranded DNA binding protein 1): score 0.30; CTD; 1 papers
- TRAPPC10 (trafficking protein particle complex subunit 10): score 0.30; CTD; 1 papers
- TNF (tumor necrosis factor): score 0.30; CTD; 1 papers
- TNFAIP6 (TNF alpha induced protein 6): score 0.30; CTD; 1 papers
- TP53 (tumor protein p53): score 0.30; CTD; 2 papers
- UBE2E1 (ubiquitin conjugating enzyme E2 E1): score 0.30; CTD; 1 papers
- PIAS1 (protein inhibitor of activated STAT 1): score 0.30; CTD; 1 papers
- USO1 (USO1 vesicle transport factor): score 0.30; CTD; 1 papers
- IER3 (immediate early response 3): score 0.30; CTD; 1 papers
- USP13 (ubiquitin specific peptidase 13): score 0.30; CTD; 1 papers
- CCRL2 (C-C motif chemokine receptor like 2): score 0.30; CTD; 1 papers
- CD83 (CD83 molecule): score 0.30; CTD; 1 papers
- MINPP1 (multiple inositol-polyphosphate phosphatase 1): score 0.30; CTD; 1 papers
- AKAP9 (A-kinase anchoring protein 9): score 0.30; CTD; 1 papers
- ZNF267 (zinc finger protein 267): score 0.30; CTD; 1 papers
- N4BP2L2 (NEDD4 binding protein 2 like 2): score 0.30; CTD; 1 papers
- RUFY3 (RUN and FYVE domain containing 3): score 0.30; CTD; 1 papers
- TNIK (TRAF2 and NCK interacting kinase): score 0.30; CTD; 1 papers
- TRA2A (transformer 2 alpha homolog): score 0.30; CTD; 1 papers
- SOX18 (SRY-box transcription factor 18): score 0.30; CTD; 1 papers
- ZFAND6 (zinc finger AN1-type containing 6): score 0.30; CTD; 1 papers
- ZNF331 (zinc finger protein 331): score 0.30; CTD; 1 papers
- PELI1 (pellino E3 ubiquitin protein ligase 1): score 0.30; CTD; 1 papers
- AS3MT (arsenite methyltransferase): score 0.30; CTD; 2 papers
- TAF1D (TATA-box binding protein associated factor, RNA polymerase I subunit D): score 0.30; CTD; 1 papers
- MIR145 (microRNA 145): score 0.30; CTD; 1 papers
- CCL3L3 (C-C motif chemokine ligand 3 like 3): score 0.30; CTD; 1 papers
